# mitotic spindle collapse without elongation during metaphase

Organism: Schizosaccharomyces pombe
Source: PomBase single-locus phenotype annotations

A cell phenotype in which a short mitotic spindle assembles and elongates during prophase, but does not elongate further and eventually collapses during metaphase.

Genes whose perturbation gives this phenotype (2):
- ase1 (antiparallel microtubule cross-linking factor Ase1): ase1delta (deletion, microscopy) PMID:18562692
- klp9 (kinesin-6 family microtubule motor protein Klp9): klp9delta (deletion, microscopy) PMID:28178520

Identifier: FYPO:0006643
Synonyms: mitotic spindle breakage without elongation during metaphase; mitotic spindle collapse without elongation during metaphase during vegetative growth; mitotic spindle collapse without extension during metaphase; spindle collapse without elongation during mitotic metaphase
Parent terms: is a mitotic spindle collapse
